D-alanine transmembrane transport
Mus musculus, Gene Ontology annotations

The process in which D-alanine, the D-enantiomer of 2-aminopropanoic acid,  is transported across a lipid bilayer, from one side of a membrane to the other by means of some agent such as a transporter or pore.

Identifier: GO:0042941
Parent terms: is a amino acid transmembrane transport; is a alanine transport; is a D-amino acid transport; is a carboxylic acid transmembrane transport
Aspect: biological process
Evidence codes: IBA biological aspect of ancestor; IMP mutant phenotype

Genes annotated directly (1):
- Slc7a10 (solute carrier family 7 (cationic amino acid transporter, y+ system), member 10): acts upstream of or within, IMP (occurs in forebrain) PMID:17432963; IMP (occurs in cerebellum) PMID:17432963 | involved in, IBA
